# X-linked VACTERL association

Organism: Homo sapiens
Source: Rat Genome Database disease ontology annotations
Evidence codes: EXP inferred from experiment; IAGP association of genotype and phenotype

A VACTERL association that has material basis in mutation in the ZIC3 gene on chromosome Xq26.3 or the FANCB gene on chromosome Xp22.2.

Genes annotated directly (5):
- BAZ1A (bromodomain adjacent to zinc finger domain 1A): IAGP from ClinVar
- FANCB (FA complementation group B): IAGP from ClinVar; IAGP from ClinVar PMID:24033266; IAGP from ClinVar PMID:25741868; 1 more
- PTEN (phosphatase and tensin homolog): EXP from CTD PMID:11748304; IAGP from ClinVar PMID:11071384; IAGP from ClinVar PMID:12844284; 1 more
- SALL1 (spalt like transcription factor 1): IAGP from ClinVar PMID:24429398
- ZIC3 (Zic family zinc finger 3): EXP from CTD; IAGP from ClinVar; IAGP from OMIM; 3 more

Identifier: DOID:0111766
Synonyms: VACTERL/VATER Association with Hydrocephalus; VACTERL association with hydrocephaly; VACTERL association with hydrocephaly, X-linked; VACTERL ASSOCIATION, X-LINKED, WITH OR WITHOUT HYDROCEPHALUS; VACTERL-H; VACTERL-H, X-Linked
Parent terms: is a X-linked recessive disease; is a hydrocephalus; is a VACTERL association; is a Macrocephaly
